# Aortic Valve Stenosis

Organism: Homo sapiens
Source: miEAA, miRWalk Diseases mature

microRNAs (1):
hsa-miR-1-3p
